Organism: Homo sapiens
Source: miEAA, miRTarBase mature

microRNAs (1):
hsa-miR-335-5p

microRNA set: SPRR3
